Organism: Mus musculus
Source: miEAA, NPInter mature

microRNAs (2):
mmu-miR-6240 mmu-miR-205-5p

microRNA set: Nhs
